Paraplegia
Homo sapiens, Enrichr library Rare Diseases AutoRIF Gene Lists

Set type: genes associated with a disease
Resource: https://amp.pharm.mssm.edu/geneshot/

Genes (122):
AAAS, ABCD1, ACE, AFG3L2, AFP, ALS2, ANG, AP4B1, AP5Z1, APP, AQP4, ARC, ATL1, ATM, ATP13A2, B4GALNT1, BAD, BAX, BCR, BDNF, BICD2, BSCL2, C2, C3, C5,
C6, C7, CA2, CAD, CAPN1, CARS1, CASP3, CAST, CCS, CD34, CD4, CD68, CIC, CNP, COIL, CRP, CYP27A1, CYP2U1, CYP7B1, DCTN1, DDHD1, DDHD2, DYNC1H1, EGFR, EPO,
ERLIN2, FA2H, FAU, FES, GAL, GAN, GBA2, GFAP, GJC2, GLA, HAL, HP, HSPD1, IDE, ITCH, KIF1A, KIF5A, KIN, KY, L1CAM, LHB, MAL, MARCO, MBP, MFN2,
MSC, MSN, MTHFR, MTOR, MTRFR, NGF, NIPA1, NODAL, NSF, NUCLEOLIN, OPA1, OPA3, PLP1, PNPLA6, POLE, PRKN, PTH, PTS, RAN, REEP1, REN, RHO, RPE, SACS, SCD,
SCT, SLC16A2, SLC33A1, SOD1, SPART, SPAST, SPG11, SPG21, SPG7, SRI, TFG, TG, TLE5, TNF, TTPA, TUBB4A, UBC, VCP, VIP, WASHC5, ZFYVE26, ZFYVE27
